Measles virus strain Shanghai-191 vaccine: curated Gene Ontology annotations
Source: UniProt-GOA
Evidence codes: ISS sequence or structural similarity

host cell cytoplasm (cellular component, GO:0030430)
- N (Nucleoprotein): located in, ISS

host cell nucleus (cellular component, GO:0042025)
- N: located in, ISS
